Organism: Xenopus laevis
Source: Alliance of Genome Resources disease annotations
Evidence codes: IEA electronic annotation

Associated genes (4):
- gpr88.S (G protein-coupled receptor 88 S homeolog): implicated via orthology, IEA based on GPR88 (Hsa)
- vps13a.L (vacuolar protein sorting 13 homolog A L homeolog): implicated via orthology, IEA based on VPS13A (Hsa)
- gpr88.L (G protein-coupled receptor 88 L homeolog): implicated via orthology, IEA based on GPR88 (Hsa)
- nkx2-1.L (NK2 homeobox 1 L homeolog): implicated via orthology, IEA based on NKX2-1 (Hsa)

Further genes annotated to more specific terms (127):
- abat.L (4-aminobutyrate aminotransferase L homeolog)
- abat.S (4-aminobutyrate aminotransferase S homeolog)
- ache.L (acetylcholinesterase (Cartwright blood group) L homeolog)
- ache.S (acetylcholinesterase (Cartwright blood group) S homeolog)
- agtr1.L (angiotensin II receptor type 1 L homeolog)
- agtr1.S (angiotensin II receptor type 1 S homeolog)
- apoa4.L (apolipoprotein A4 L homeolog)
- apoa4.S (apolipoprotein A4 S homeolog)
- atf2.L (activating transcription factor 2 L homeolog)
- atf2.S (activating transcription factor 2 S homeolog)
- bche.L (butyrylcholinesterase L homeolog)
- bche.S (butyrylcholinesterase S homeolog)
- bchel.L (butyrylcholinesterase like L homeolog)
- bchel.S
- bdnf.L (brain-derived neurotrophic factor L homeolog)
- bdnf.S (brain-derived neurotrophic factor S homeolog)
- casp3.2.L (caspase 3, gene 2 L homeolog)
- casp3.2.S (caspase 3, gene 2 S homeolog)
- casp3.L (caspase 3, gene 1 L homeolog)
- casp8.L (caspase 8 L homeolog)
- casp9.S (caspase 9 S homeolog)
- cntf.L (ciliary neurotrophic factor L homeolog)
- crebbp.L (CREB binding protein L homeolog)
- crebbp.S (CREB binding protein S homeolog)
- ctsh.L (cathepsin H L homeolog)
- cycs.L (cytochrome c, somatic L homeolog)
- cycs.S (cytochrome c, somatic S homeolog)
- dnajb1.L (DnaJ heat shock protein family (Hsp40) member B1 L homeolog)
- e2f1.L (E2F transcription factor 1 L homeolog)
- e2f1.S (E2F transcription factor 1 S homeolog)
- eif2ak2.L (eukaryotic translation initiation factor 2 alpha kinase 2 L homeolog)
- elk1.L (ELK1, member of ETS oncogene family L homeolog)
- elk1.S (ELK1, member of ETS oncogene family S homeolog)
- f2.L (coagulation factor II, thrombin L homeolog)
- f2.S (coagulation factor II, thrombin S homeolog)
- fas.S (Fas cell surface death receptor S homeolog)
- faslg.L (Fas ligand L homeolog)
- faslg.S (Fas ligand S homeolog)
- foxp1.L (forkhead box P1 L homeolog)
- foxp1.S (forkhead box P1 S homeolog)
- git1.L (G protein-coupled receptor kinase interacting ArfGAP 1 L homeolog)
- git1.S (G protein-coupled receptor kinase interacting ArfGAP 1 S homeolog)
- gja1.L (gap junction protein alpha 1 L homeolog)
- gja1.S (gap junction protein alpha 1 S homeolog)
- glul.L (glutamate-ammonia ligase L homeolog)
- glul.S (glutamate-ammonia ligase S homeolog)
- gpx1.L (glutathione peroxidase 1 L homeolog)
- gpx1.S (glutathione peroxidase 1 S homeolog)
- grik2.L (glutamate receptor, ionotropic, kainate 2 L homeolog)
- grik2.S (glutamate receptor, ionotropic, kainate 2 S homeolog)
- grin2a.L (glutamate receptor, ionotropic, N-methyl D-aspartate 2A L homeolog)
- grin2a.S (glutamate receptor, ionotropic, N-methyl D-aspartate 2A S homeolog)
- grin2b.L (glutamate receptor, ionotropic, N-methyl D-aspartate 2B L homeolog)
- hap1.L (huntingtin-associated protein 1 L homeolog)
- hap1.S (huntingtin-associated protein 1 S homeolog)
- hnmt.L (histamine N-methyltransferase L homeolog)
- hnmt.S (histamine N-methyltransferase S homeolog)
- hpca.L (hippocalcin L homeolog)
- hpca.S (hippocalcin S homeolog)
- hsf1.L (heat shock transcription factor 1 L homeolog)
- hsf1.S (heat shock transcription factor 1 S homeolog)
- htt.L (huntingtin L homeolog)
- htt.S (huntingtin S homeolog)
- igf1.L (insulin like growth factor 1 L homeolog)
- igf1.S (insulin like growth factor 1 S homeolog)
- il6.L (interleukin 6 L homeolog)
- il6.S (interleukin 6 S homeolog)
- il6r.L (interleukin 6 receptor L homeolog)
- il6r.S (interleukin 6 receptor S homeolog)
- jph3.L (junctophilin 3 L homeolog)
- kcnma1.L (potassium calcium-activated channel subfamily M alpha 1 L homeolog)
- kdm5c.L (lysine demethylase 5C L homeolog)
- kdm5c.S (lysine demethylase 5C S homeolog)
- map2.L (microtubule associated protein 2 L homeolog)
- map2.S (microtubule associated protein 2 S homeolog)
- ncor1.L (nuclear receptor corepressor 1 L homeolog)
- ncor1.S (nuclear receptor corepressor 1 S homeolog)
- ngfr.L (nerve growth factor receptor L homeolog)
- ngfr.S (nerve growth factor receptor S homeolog)
- nog.L (noggin L homeolog)
- nog.S (noggin S homeolog)
- npy.L (neuropeptide Y L homeolog)
- npy.S (neuropeptide Y S homeolog)
- npy2r.L (neuropeptide Y receptor Y2 L homeolog)
- npy2r.S (neuropeptide Y receptor Y2 S homeolog)
- npy2rl.S (neuropeptide Y receptor Y2 like S homeolog)
- nrf1.L (nuclear respiratory factor 1 L homeolog)
- nrf1.S (nuclear respiratory factor 1 S homeolog)
- opa3.L (optic atrophy 3 (autosomal recessive, with chorea and spastic paraplegia) L homeolog)
- opa3.S (optic atrophy 3 (autosomal recessive, with chorea and spastic paraplegia) S homeolog)
- optn.L (optineurin L homeolog)
- optn.S (optineurin S homeolog)
- parp1.L (poly(ADP-ribose) polymerase 1 L homeolog)
- pnkd.L (PNKD, MBL domain containing L homeolog)
- pnkd.S (PNKD, MBL domain containing S homeolog)
- polg2.L (polymerase (DNA directed), gamma 2, accessory subunit L homeolog)
- polg2.S (polymerase (DNA directed), gamma 2, accessory subunit S homeolog)
- ppargc1a.L (PPARG coactivator 1 alpha L homeolog)
- ppargc1a.S (PPARG coactivator 1 alpha S homeolog)
- ppp1r9a.L (protein phosphatase 1 regulatory subunit 9A L homeolog)
- ppp1r9a.S (protein phosphatase 1 regulatory subunit 9A S homeolog)
- prkaa1.L (protein kinase, AMP-activated, alpha 1 catalytic subunit L homeolog)
- prnp.L (prion protein L homeolog)
- prnp.S (prion protein S homeolog)
- setdb1.L (SET domain bifurcated 1 L homeolog)
- setdb1.S (SET domain bifurcated 1 S homeolog)
- sin3a.L (SIN3 transcription regulator family member A L homeolog)
- sin3a.S (SIN3 transcription regulator family member A S homeolog)
- sirt1.L (sirtuin 1 L homeolog)
- sirt1.S (sirtuin 1 S homeolog)
- slc18a3.L (solute carrier family 18 (vesicular acetylcholine transporter), member 3 L homeolog)
- slc18a3.S (solute carrier family 18 (vesicular acetylcholine transporter), member 3 S homeolog)
- slc1a2.L (solute carrier family 1 member 2 L homeolog)
- slc1a2.S (solute carrier family 1 member 2 S homeolog)
- srsf6.L (serine/arginine-rich splicing factor 6 L homeolog)
- srsf6.S (serine/arginine-rich splicing factor 6 S homeolog)
- syne3.L (spectrin repeat containing, nuclear envelope family member 3 L homeolog)
- syne3.S (spectrin repeat containing, nuclear envelope family member 3 S homeolog)
- tbp.L (TATA-box binding protein L homeolog)
- tbp.S (TATA-box binding protein S homeolog)
- tfam.L (transcription factor A, mitochondrial L homeolog)
- tfam.S (transcription factor A, mitochondrial S homeolog)
- timp2.L (TIMP metallopeptidase inhibitor 2 L homeolog)
- timp2.S (TIMP metallopeptidase inhibitor 2 S homeolog)
- ucp2.L (uncoupling protein 2 (mitochondrial, proton carrier) L homeolog)
- ucp2.S (uncoupling protein 2 (mitochondrial, proton carrier) S homeolog)
- xk.L (X-linked Kx blood group antigen, Kell and VPS13A binding protein L homeolog)

Disease: choreatic disease
A movement disease characterized by brief, semi-directed, irregular movements that not repetitive or rhythmic, but appear to flow from one muscle to the next.
Identifier: DOID:12859
Synonyms: BCH; benign hereditary chorea; benign hereditary choreas; BHC; Chorea; Chorea Disorder
Parent terms: is a movement disease; is a Dyskinesias
Child terms with annotated genes: neuroacanthocytosis (2); paroxysmal nonkinesigenic dyskinesia 3 (1); mitochondrial DNA depletion syndrome 16B (2); paroxysmal nonkinesigenic dyskinesia 1 (2); Huntington's disease-like 2 (1); 3-methylglutaconic aciduria type 3 (2); Huntington's disease (118)
